# hormone catabolic process

Organism: Homo sapiens
Source: Harmonizome dataset GO Biological Process Annotations 2015
Set type: biological process

The chemical reactions and pathways resulting in the breakdown of any hormone, naturally occurring substances secreted by specialized cells that affects the metabolism or behavior of other cells possessing functional receptors for the hormone. (Gene Ontology, GO_0042447)

Genes (7):
- ACE (angiotensin I converting enzyme)
- DIO3 (iodothyronine deiodinase 3)
- ECE1 (endothelin converting enzyme 1)
- HSD17B11 (hydroxysteroid 17-beta dehydrogenase 11)
- HSD17B6 (hydroxysteroid 17-beta dehydrogenase 6)
- IDE (insulin degrading enzyme)
- UGT2B4 (UDP glucuronosyltransferase family 2 member B4)

Link: http://amigo.geneontology.org/amigo/term/GO:0042447
